HOXB6 (homeobox B6)
Homo sapiens, ChEA3, Enrichr query co-occurrence library

Content: the 300 genes that most often appear with the factor in gene lists submitted for enrichment analysis

Co-occurring genes (299):
HOXB5, HOXB3, HOXB7, HOXB8, HOXB9, HOXB2, HOXB4, HOXA5, HOXC6, HOXA10, HOXC8, NR2F2, TINAGL1, HOXA3, TGFBI, COL1A1, HOXC4, MECOM, EGR1, HOXA7, BHLHE40, AURKB, CCN1, PXDN, BMP4,
FN1, FOS, HOXA9, FOXC1, HOXA2, HOXC9, HOOK2, DDR2, CXCL10, SOX9, PTP4A3, DLEC1, GATA3, ID1, IGFBP3, MSX1, TBX2, NCOA3, IRX3, THBS1, WNT5A, LRIG1, CCN2, CCND1, NR2F1,
JUN, COL3A1, MEIS1, TBX3, HOXD8, COL5A1, EMP1, PHLDA1, CDKN1A, SOX4, MRTFA, TNC, ID3, CYP1B1, GDF15, KRT8, TFAP2A, GATA2, IGFBP5, TGM2, HOXC10, PRSS23, LOXL2, SERPINE1, LEF1,
PDGFRA, TIMP3, MLF2, CA2, COL12A1, GATD3, ADAMTS1, HOXC5, CELSR1, SMIM29, CD44, DUSP6, TWIST1, PPARG, TAGLN, IGFBP2, MYC, HOXA4, MMP2, ACTA2, MEIS2, SOCS3, OSER1, CXXC1, SERPINB8,
PITX1, FOSL2, CDH11, CXCR4, KLF4, CEBPD, DDIT4, KRT19, KRT18, PCDHB16, CPA4, COL1A2, FOXA1, EPAS1, ATF3, CSTB, PLAU, PLPPR3, AKAP12, ANXA1, TXNIP, CCND2, NFIX, ID2, VCAN,
VIM, IGF2, FOXD1, FBN1, S100A4, GPRC5A, HHAT, ADM, TGFB2, VSIG2, FLI1, SGK1, EFNB2, IGFBP4, NR4A2, HOXD10, MAFB, NFIA, FOSL1, NT5E, SULF2, ARID4A, LGALS1, ETS1, SPARC,
NPRL3, CDKN2A, HOXA1, RUNX1, PITX2, EBF1, SIX1, DSP, HSPB1, DUSP12, FHL2, HLX, LOXL1, PBX1, HOXD9, LGALS3, AHNAK, PMEPA1, CAV1, PXMP2, PTGS2, JAG1, TM4SF1, PRDM1, THBS2,
S100A6, FST, CLU, JUNB, COL5A2, POSTN, EFNA1, HMGA2, SLC16A3, GATA6, FZD7, CCL2, GASK1B, EDN1, DAB2, DHRS3, HOXA6, FOXC2, DPYSL2, PRRX1, SEMA3C, DUSP5, BMP2, MSX2, SERPINE2,
KIF26B, PCDH7, PLAT, EGR2, HOOK1, ARID5B, FGFR1, C1QTNF1, COL6A3, ALDH1A3, SLC7A11, LPAR1, NRP1, SELENOP, POLR2D, GSN, HTRA1, MYL9, FOSB, FZD2, BAMBI, GADD45B, MT2A, NFATC1, TIMP2,
ADAM12, EPHA2, EFNA2, THBD, NDRG1, ALDH1A1, ANXA3, ITM2C, LAMC2, PROM1, TNFAIP2, IER3, WT1, PRKCSH, SOCS2, INHBA, MEST, FGFR2, LUM, DKK1, LCN2, ARL4C, REXO2, FBLN1, RUNX2,
C3, CD9, COL4A2, MAF, COL6A1, CRIP2, FSCN1, BST2, RHOB, DUSP4, DCN, PLXNA1, IGFBP7, ZFP36L1, CNTN1, SFRP1, MGP, MYOF, IRS1, CRABP2, LGALS13, FLNC, SLIT2, HMOX1, HIC1,
DACH1, COL6A2, SNAI2, ZEB2, CREB3L1, MRC2, LHX2, CXCL12, CDKN1C, IFIT2, GNG11, COL18A1, PLK2, IFIT3, IRF1, ONECUT2, ACKR3, HOXD3, PLAUR, RRM2, LTBP1, SMAD7, HECA, HOXB13
